5'-adenylyl sulfate transmembrane transporter activity
Schizosaccharomyces pombe, Gene Ontology annotations

Enables the transfer of 5'-adenylyl sulfate from one side of a membrane to the other.

Identifier: GO:1902557
Parent terms: is a adenine nucleotide transmembrane transporter activity; is a purine ribonucleotide transmembrane transporter activity; is a sulfur compound transmembrane transporter activity
Aspect: molecular function
Evidence codes: IBA biological aspect of ancestor; ISO sequence orthology

Genes annotated directly (1):
- mrx21 (coenzyme A/ diphosphate transporter): enables, ISO; IBA
